Organism: Homo sapiens
Source: Enrichr library DisGeNET
Set type: genes associated with a disease
Resource: https://www.disgenet.org

Genes (78):
COX10, ETFB, FGF2, SLC17A7, CCL2, TNFRSF21, AVP, FARS2, BCS1L, COX15, HTT, NDUFS4, ITGA1, PRNP, SURF1, ETFDH, MAPT, CSF1R, NDUFS3, ITGB4, BRAT1, NDUFA10, GRM8, ITGA4, ITGA5,
ITGB1, L2HGDH, NDUFAF6, ATXN3, PAX2, ETFA, ERCC6, SDHA, S100B, ITGB3, HSD17B4, EGFR, TBCD, HGF, GRN, NDUFS7, PLA2G6, TSEN54, TYROBP, MOCS1, MAN2B1, MAPK3, LRPPRC, NDUFA2, KCNT1,
KCNK3, TFG, POLG, TNR, NDUFA12, CXCL10, ZNF335, NARS2, FOXRED1, TREM2, ARX, LMNB1, GRM3, NDUFAF2, NDUFS8, THOC2, NRG1, BDNF, NDUFA9, PSEN1, AP4M1, TBP, GFAP, C9orf72, MAPK1,
MOCS2, ITGA2, SERPINI1

Gene set: Gliosis
